Set: Lymph_Node-stromal cell
Species: Homo sapiens
Database: Harmonizome dataset Tabula Sapiens Gene-Cell Associations
Description: stromal cell from lymph node associated with CL_0000499 (Tabula Sapiens)
Set type: cell type
Association: gene-cell type associations by differential expression of gene across cell types
Measurement: gene expression by RNA-seq

Genes (100):
ABCA10, CCDC102B, PTPRS, SNED1, RASD1, ABCA6, TNXB, APOD, LAMB1, TMEM150C, C1S, LAMA2, COL6A1, GSN, GPX3, FBLN2, NOVA1, SERPING1, SH3D19, RARRES2, COL6A2, APOE, TMEM119, TMEM176A, GREB1L,
CTSF, CLEC3B, LAMC1, TMEM176B, C1R, PRPS2, FBLN5, AMPH, IGF2, TPM1, WNT11, FAXDC2, POPDC2, SVEP1, CDON, CRLF1, EIF4EBP3, PI16, RHOBTB3, ABCA9, CXCL12, APOC1, GAS1, PEBP4, HACD1,
ABCA8, SPON1, CTSK, PDGFRL, FSTL1, ADH1B, MT1G, NREP, CD34, MYOM1, IGFBP6, CLDN11, NID1, PLXNA4, COL6A3, NRL, CCDC80, EHHADH, MFGE8, MMP2, FBN1, KHK, AMY2B, FXYD2, AEBP1,
SERPINF1, CMBL, BHMT2, CUBN, NAV1, TUBA8, CSTB, RAB11FIP3, MLXIPL, ROM1, TMEM38A, PRELP, SLC8A1, CCL21, GSC, SAMHD1, POPDC1, PYGM, GATM, ALPK2, TXNDC5, GHRL, PBLD, BAMBI, APOA1
